GO term: regulation of arginine biosynthetic process
Species: Bos taurus
Database: Gene Ontology annotations
Description: Any process that modulates the frequency, rate or extent of arginine biosynthetic process.
Identifier: GO:1900079
Synonyms: regulation of arginine anabolism; regulation of arginine biosynthesis; regulation of arginine formation; regulation of arginine synthesis
Parent terms: is a regulation of small molecule metabolic process; is a regulation of amino acid biosynthetic process
Regulates: regulates L-arginine biosynthetic process
Aspect: biological process
Evidence codes: IEA electronic annotation

Genes annotated directly (1):
- CLN3 (CLN3 lysosomal/endosomal transmembrane protein, battenin): involved in, IEA
